Disease: hypertrophic cardiomyopathy 20
Species: Danio rerio
Database: Alliance of Genome Resources disease annotations
Description: A familial hypertrophic cardiomyopathy that has material basis in heterozygous mutation in the NEXN gene on chromosome 1p31.1.
Identifier: DOID:0110326
Synonyms: cardiomyopathy familial hypertrophic 20; CMH20
Parent terms: is a familial hypertrophic cardiomyopathy
Evidence codes: IEA electronic annotation

Associated genes (1):
- nexn (nexilin (F actin binding protein)): implicated via orthology, IEA based on NEXN (Hsa), Nexn (Mmu)
